Organism: Mus musculus
Source: miEAA, miRWalk GO mature

microRNAs (10):
mmu-miR-133a-3p, mmu-miR-124-3p, mmu-miR-9-5p, mmu-let-7b-5p, mmu-miR-324-3p, mmu-miR-26a-5p, mmu-miR-340-5p, mmu-miR-1a-3p, mmu-miR-181a-5p, mmu-miR-136-5p

microRNA set: GO0060347 heart trabecula formation
